# synchronous neurotransmitter secretion

Organism: Danio rerio
Source: ZFIN single-gene phenotypes, by affected structure or process
Aspect: biological process

Release of neurotransmitter at the synapse that lasts for just a few milliseconds after action potential invasion.

Genes whose perturbation gives this phenotype (1):
- syt2b (synaptotagmin IIb): (decreased occurrence) WT + MO1-syt2b ZDB-PUB-100726-11

Identifier: GO:0071911
Parent terms: is a neurotransmitter secretion
